# CBK1

Organism: Saccharomyces cerevisiae
Source: YeastEnrichr library PPI Hubs BioGRID 2018
Set type: interaction partners of the named gene

Genes (77):
- CMR1 (Cmr1p)
- MOB2 (Mob2p)
- CBK1 (serine/threonine protein kinase CBK1)
- HLR1 (Hlr1p)
- DHH1 (DExD/H-box ATP-dependent RNA helicase DHH1)
- SRO9 (Sro9p)
- SSE2 (adenyl-nucleotide exchange factor SSE2)
- TRZ1 (tRNase Z)
- CLB3 (B-type cyclin CLB3)
- SLM1 (phosphatidylinositol 4,5-bisphosphate-binding protein)
- PAL1 (Pal1p)
- YIR016W (uncharacterized protein)
- MRP8 (Mrp8p)
- HHT2 (histone H3)
- ECM10 (Hsp70 family ATPase ECM10)
- GSC2 (1,3-beta-glucan synthase GSC2)
- COX20 (Cox20p)
- CCR4 (CCR4-NOT core exoribonuclease subunit CCR4)
- HHT1 (histone H3)
- SLA1 (cytoskeletal protein-binding protein SLA1)
- EAP1 (Eap1p)
- SSD1 (mRNA-binding translational repressor SSD1)
- ZRG8 (Zrg8p)
- CRM1 (exportin CRM1)
- WWM1 (Wwm1p)
- SNL1 (Snl1p)
- MRX16 (Mrx16p)
- RGI1 (Rgi1p)
- SGT2 (Sgt2p)
- TIF4631 (translation initiation factor eIF4G)
- SSC1 (Hsp70 family ATPase SSC1)
- MOB1 (Mob1p)
- SVL3 (Svl3p)
- VMA6 (H(+)-transporting V0 sector ATPase subunit d)
- ARB1 (ATP-binding cassette family ATPase ARB1)
- YOL036W (uncharacterized protein)
- DYN1 (dynein heavy chain)
- FIN1 (Fin1p)
- KIN1 (serine/threonine protein kinase KIN1)
- TIF4632 (translation initiation factor eIF4G)
- CDC33 (translation initiation factor eIF4E)
- AST1 (Ast1p)
- STE20 (mitogen-activated protein kinase kinase kinase kinase STE20)
- NBA1 (Nba1p)
- STE50 (Ste50p)
- HYM1 (Hym1p)
- MPT5 (Mpt5p)
- ISW1 (chromatin-remodeling ATPase ISW1)
- LRE1 (Lre1p)
- SEC28 (coatomer subunit epsilon)
- PUF3 (mRNA-binding protein PUF3)
- BOI1 (Boi1p)
- GAL7 (UDP-glucose:hexose-1-phosphate uridylyltransferase)
- SIS1 (type II HSP40 co-chaperone SIS1)
- SSB2 (Hsp70 family ATPase SSB2)
- GIS2 (mRNA-binding translational activator GIS2)
- BOI2 (Boi2p)
- LGE1 (Lge1p)
- SEC2 (guanine nucleotide exchange factor SEC2)
- BFR1 (Bfr1p)
- UBP15 (ubiquitin-specific protease UBP15)
- ARP2 (actin-related protein 2)
- NOT3 (CCR4-NOT core subunit NOT3)
- HEK2 (Hek2p)
- TAO3 (Tao3p)
- PRB1 (proteinase B)
- KIN2 (serine/threonine protein kinase KIN2)
- TYE7 (Tye7p)
- CDC14 (phosphoprotein phosphatase CDC14)
- STE5 (Ste5p)
- PAB1 (polyadenylate-binding protein)
- KIC1 (putative serine/threonine protein kinase KIC1)
- YPT32 (Rab family GTPase YPT32)
- FIR1 (Fir1p)
- ACE2 (DNA-binding transcription factor ACE2)
- CDC28 (cyclin-dependent serine/threonine-protein kinase CDC28)
- SOG2 (Sog2p)
